Organism: Mus musculus
Source: miEAA, miRTarBase mature

microRNAs (12):
- mmu-miR-15a-5p
- mmu-miR-15b-5p
- mmu-miR-16-5p
- mmu-miR-17-5p
- mmu-miR-1906
- mmu-miR-1907
- mmu-miR-1942
- mmu-miR-195a-5p
- mmu-miR-322-5p
- mmu-miR-340-5p
- mmu-miR-497a-5p
- mmu-miR-503-5p

microRNA set: Fbxo21
